Organism: Candida parapsilosis CDC317
Source: Gene Ontology annotations
Aspect: biological process
Evidence codes: IEA electronic annotation

Genes annotated directly (2):
- ACF2 (Acf2p): acts upstream of or within, IEA
- CBK1 (serine/threonine protein kinase): acts upstream of or within, IEA

GO term: maintenance of protein location in cell cortex of cell tip
A process in which a protein or protein complex is maintained in a specific location in the cell cortex of a cell tip, and is prevented from moving elsewhere. The cell cortex of a cell tip is the region directly beneath the plasma membrane at either end of the longest axis of a cylindrical or elongated cell.
Identifier: GO:0097248
Parent terms: is a maintenance of protein location in cell cortex
